Compound: MMV006513
Species: Homo sapiens
Database: DGIdb

Targets (7):
- FEN1 (flap structure-specific endonuclease 1): DTC
- WRN (WRN RecQ like helicase): DTC
- RAD52 (RAD52 DNA repair protein): DTC
- BAZ2B (bromodomain adjacent to zinc finger domain 2B): DTC
- KDM4A (lysine demethylase 4A): DTC
- RAD54L (RAD54 like): DTC
- POLB (DNA polymerase beta): DTC
